# acetyl-CoA transmembrane transporter activity

Organism: Drosophila melanogaster
Source: Gene Ontology annotations
Aspect: molecular function
Evidence codes: IBA biological aspect of ancestor; IEA electronic annotation

Enables the transfer of acetyl-CoA from one side of a membrane to the other. Acetyl-CoA is a derivative of coenzyme A in which the sulfhydryl group is acetylated; it is a metabolite derived from several pathways (e.g. glycolysis, fatty acid oxidation, amino-acid catabolism) and is further metabolized by the tricarboxylic acid cycle. It is a key intermediate in lipid and terpenoid biosynthesis.

Genes annotated directly (1):
- CG9706 (uncharacterized protein): enables, IEA; IBA

Identifier: GO:0008521
Parent terms: is a organophosphate ester transmembrane transporter activity; is a nucleobase-containing compound transmembrane transporter activity; is a sulfur compound transmembrane transporter activity
